Organism: Pseudomonas aeruginosa PAO1
Source: iModulonDB, dataset precise364
Method: independent component analysis of an RNA expression compendium
Expression variance explained: 0.78%

Member genes:
- PA0141: hypothetical protein [Function unknown]
- PA0459: chaperone protein ClpB [Post-translational modification, protein turnover,and chaperones]
- nirL (PA0514): heme d1 biosynthesis protein NirL [Transcription]
- nirF (PA0516): heme d1 biosynthesis protein NirF [Function unknown]
- nirC (PA0517): cytochrome c55X [Energy production and conversion]
- nirM (PA0518): cytochrome C-551 [Energy production and conversion]
- PA1123: hypothetical protein [Function unknown]
- ccoP2 (PA1555): cytochrome C oxidase cbb3-type subunit CcoP [Energy production and conversion]
- ccoQ2 (PA1555.1): cytochrome C oxidase cbb3-type subunit CcoQ [Post-translational modification, protein turnover,and chaperones]
- ccoO2 (PA1556): cbb3-type cytochrome C oxidase subunit II [Energy production and conversion]
- ccoN2 (PA1557): cbb3-type cytochrome C oxidase subunit I [Energy production and conversion]
- PA1746: hypothetical protein [Function unknown]
- PA2126: hypothetical protein [Transcription]
- hcnA (PA2193): hydrogen cyanide synthase subunit HcnA [Energy production and conversion]
- hcnB (PA2194): hydrogen cyanide synthase subunit HcnB [Energy production and conversion]
- hcnC (PA2195): hydrogen cyanide synthase subunit HcnC [Amino acid transport and metabolism]
- PA3309: hypothetical protein [Signal transduction mechanisms]
- oprG (PA4067): outer membrane protein OprG [Cell wall/membrane/envelope biogenesis]
- katA (PA4236): catalase [Inorganic ion transport and metabolism]
- PA4350: hypothetical protein [Function unknown]
- PA4351: acyltransferase [Lipid transport and metabolism]
- PA4352: hypothetical protein [Signal transduction mechanisms]
- PA4357: hypothetical protein [Transcription]
- PA4358: ferrous iron transporter B [Inorganic ion transport and metabolism]
- ccpR (PA4587): cytochrome C551 peroxidase [Energy production and conversion]
- azu (PA4922): azurin [Energy production and conversion]
- arcA (PA5171): arginine deiminase [Amino acid transport and metabolism]
- arcB (PA5172): ornithine carbamoyltransferase [Amino acid transport and metabolism]
- arcC (PA5173): carbamate kinase [Amino acid transport and metabolism]
- PA5230: ABC transporter permease [Defense mechanisms]
- adhA (PA5427): alcohol dehydrogenase [Function unknown]
- nrdJb (PA5496): hypothetical protein [Nucleotide transport and metabolism]

iModulon: Anr-1 iModulon
Regulator: NrdR or Anr
Function: Molybdenum cofactor biosynthesis
Category: Metal Homeostasis
Overlap with the known regulon: precision 47%, recall 44%
